Organism: Candidozyma auris
Source: Gene Ontology annotations
Aspect: biological process
Evidence codes: IEA electronic annotation

Genes annotated directly (1):
- CJI97_004156: acts upstream of or within, IEA

GO term: apoptotic process
A programmed cell death process which begins when a cell receives an internal (e.g. DNA damage) or external signal (e.g. an extracellular death ligand), and proceeds through a series of biochemical events (signaling pathway phase) which trigger an execution phase. The execution phase is the last step of an apoptotic process, and is typically characterized by rounding-up of the cell, retraction of pseudopodes, reduction of cellular volume (pyknosis), chromatin condensation, nuclear fragmentation (karyorrhexis), plasma membrane blebbing and fragmentation of the cell into apoptotic bodies. When the execution phase is completed, the cell has died.
Identifier: GO:0006915
Synonyms: apoptotic cell death; apoptotic programmed cell death; programmed cell death by apoptosis
Parent terms: is a programmed cell death
